Organism: Mus musculus
Source: miEAA, miRWalk GO mature

microRNAs (3):
mmu-miR-124-3p, mmu-let-7b-5p, mmu-miR-17-5p

microRNA set: GO0035625 epidermal growth factor activated receptor transactivation by g protein coupled receptor signaling pathway
